Organism: Nakaseomyces glabratus CBS 138
Source: Gene Ontology annotations
Aspect: cellular component
Evidence codes: IEA electronic annotation

Genes annotated directly (1):
- CAGL0E06160g: located in, IEA

GO term: prospore membrane leading edge
The region of the prospore membrane that extends to surround the spore nucleus; coated with specific proteins that are thought to play a role in prospore membrane organization.
Identifier: GO:0070056
Synonyms: forespore membrane leading edge
Parent terms: is a membrane; part of prospore membrane
